Organism: Caenorhabditis elegans
Source: WormEnrichr library GO Biological Process 2018
Set type: genes annotated to a Gene Ontology biological process

Genes (30):
cyc-2.2, nuo-4, R07E4.3, sdhd-1, gas-1, sdha-2, cox-7C, T02H6.11, nduv-2, cyc-2.1, ndua-7, sdha-1, clk-1, cox-4, nuo-1, mppb-1, cox-5A, ndus-8, cox-6A, nuaf-1, nduf-6, C14B9.10, F45H10.2, T27E9.2, Y57A10A.29,
mev-1, isp-1, cox-5B, ucr-1, cyc-1

Gene list: mitochondrial ATP synthesis coupled electron transport (GO:0042775)
